Curated gene-disease associations, DisGeNET
Organism: Homo sapiens

ANEMIA, X-LINKED, WITH OR WITHOUT NEUTROPENIA AND/OR PLATELET ABNORMALITIES: GATA1
ANGIOEDEMA INDUCED BY ACE INHIBITORS, SUSCEPTIBILITY TO: XPNPEP2
ANGIOFIBROMA, SOMATIC: MEN1
ANHAPTOGLOBINEMIA: HP
ANHIDROSIS, ISOLATED, WITH NORMAL SWEAT GLANDS: ITPR2
ANIRIDIA 3: TRIM44
ANONYCHIA: RSPO4, SOX9
ANOPHTHALMIA AND PULMONARY HYPOPLASIA: STRA6, RARB
ANTERIOR SEGMENT ANOMALIES WITH OR WITHOUT CATARACT: EYA1, SIX1
ANTERIOR SEGMENT DYSGENESIS 1: PITX3, FOXE3
ANTERIOR SEGMENT DYSGENESIS 7: PXDN, PTCH1, ATOH7
ANTERIOR SEGMENT DYSGENESIS 8: CPAMD8
ANTLEY-BIXLER SYNDROME WITH GENITAL ANOMALIES AND DISORDERED STEROIDOGENESIS: POR
AORTIC ANEURYSM, FAMILIAL ABDOMINAL 1: COL3A1
AORTIC ANEURYSM, FAMILIAL THORACIC 10: LOX
AORTIC ANEURYSM, FAMILIAL THORACIC 11, SUSCEPTIBILITY TO: FOXE3
AORTIC ANEURYSM, FAMILIAL THORACIC 7: MYLK
AORTIC ANEURYSM, FAMILIAL THORACIC 8: PRKG1
AORTIC ANEURYSM, FAMILIAL THORACIC 9: MFAP5
AORTIC VALVE DISEASE 2: SMAD6
APLASIA CUTIS CONGENITA WITH EPIBULBAR DERMOIDS: KRAS
AROMATASE EXCESS SYNDROME: CYP19A1
ARRHYTHMOGENIC RIGHT VENTRICULAR DYSPLASIA 1: TGFB3
ARRHYTHMOGENIC RIGHT VENTRICULAR DYSPLASIA, FAMILIAL, 1 (disorder): TGFB3
ARRHYTHMOGENIC RIGHT VENTRICULAR DYSPLASIA, FAMILIAL, 13: CTNNA3
ARRHYTHMOGENIC RIGHT VENTRICULAR DYSPLASIA, FAMILIAL, 5 (disorder): TMEM43
ARTERIAL CALCIFICATION, GENERALIZED, OF INFANCY, 1: ENPP1
ARTERIAL CALCIFICATION, GENERALIZED, OF INFANCY, 2: ABCC6
ARTERIAL TORTUOSITY SYNDROME: SLC2A10
ARTHROGRYPOSIS MULTIPLEX CONGENITA, DISTAL, TYPE IIA: PIEZO2
ARTHROGRYPOSIS MULTIPLEX CONGENITA, NEUROGENIC TYPE (disorder): ERGIC1
ARTHROGRYPOSIS MULTIPLEX CONGENITA, NEUROGENIC, WITH MYELIN DEFECT: LGI4
ARTHROGRYPOSIS, CLEFT PALATE, CRANIOSYNOSTOSIS, AND IMPAIRED INTELLECTUAL DEVELOPMENT: PPP3CA
ARTHROGRYPOSIS, DISTAL, TYPE 1B: MYBPC1
ARTHROGRYPOSIS, DISTAL, WITH IMPAIRED PROPRIOCEPTION AND TOUCH: PIEZO2
ARTHROGRYPOSIS, MENTAL RETARDATION, AND SEIZURES: SLC35A3
ARTHROGRYPOSIS, PERTHES DISEASE, AND UPWARD GAZE PALSY: NEK9
ARTHROGRYPOSIS, RENAL DYSFUNCTION, AND CHOLESTASIS 2: VIPAS39
ASPARAGINE SYNTHETASE DEFICIENCY: ASNS
ASPERGER SYNDROME, X-LINKED, SUSCEPTIBILITY TO, 1 (disorder): NLGN3
